GO term: positive regulation of mRNA 3'-end processing
Species: Rattus norvegicus
Database: Gene Ontology annotations
Description: Any process that activates or increases the frequency, rate or extent of mRNA 3'-end processing.
Identifier: GO:0031442
Synonyms: up regulation of mRNA 3'-end processing; up-regulation of mRNA 3'-end processing; upregulation of mRNA 3'-end processing
Parent terms: is a regulation of mRNA 3'-end processing; is a positive regulation of mRNA processing
Regulates: positively regulates mRNA 3'-end processing
Aspect: biological process
Evidence codes: IEA electronic annotation; IMP mutant phenotype; ISO sequence orthology; ISS sequence or structural similarity

Genes annotated directly (5):
- Ccnb1 (cyclin B1): involved in, IMP PMID:15291744
- Cdc73 (cell division cycle 73): involved in, ISS; ISO
- Dhx36 (DEAH-box helicase 36): involved in, ISS; IEA; ISO
- Ncbp1 (nuclear cap binding protein subunit 1): involved in, ISS; IEA; ISO
- Ncbp2 (nuclear cap binding protein subunit 2): involved in, ISO
